Organism: Homo sapiens
Source: Harmonizome dataset GeneRIF Biological Term Annotations
Set type: biological term
Association: gene-biological term associations from literature-supported statements describing functions of genes
Measurement: association by literature curation

Genes (72):
- TGFB1 (transforming growth factor beta 1)
- PLG (plasminogen)
- VEGFC (vascular endothelial growth factor C)
- F10 (coagulation factor X)
- HRG (histidine rich glycoprotein)
- CCR6 (C-C motif chemokine receptor 6)
- F2RL3 (F2R like thrombin or trypsin receptor 3)
- SERPINE1 (serpin family E member 1)
- F3 (coagulation factor III, tissue factor)
- KRT8 (keratin 8)
- CD40 (CD40 molecule)
- ITGB2 (integrin subunit beta 2)
- LPA (lipoprotein(a))
- FLT1 (fms related receptor tyrosine kinase 1)
- ADAMTS13 (ADAM metallopeptidase with thrombospondin type 1 motif 13)
- CTSD (cathepsin D)
- VEGFD (vascular endothelial growth factor D)
- POMC (proopiomelanocortin)
- APOH (apolipoprotein H)
- NFKB1 (nuclear factor kappa B subunit 1)
- LCP1 (lymphocyte cytosolic protein 1)
- MELTF (melanotransferrin)
- THBD (thrombomodulin)
- AKT2 (AKT serine/threonine kinase 2)
- SCNN1A (sodium channel epithelial 1 subunit alpha)
- SDC4 (syndecan 4)
- FBLN5 (fibulin 5)
- CPB2 (carboxypeptidase B2)
- ICAM1 (intercellular adhesion molecule 1)
- MMP2 (matrix metallopeptidase 2)
- COL17A1 (collagen type XVII alpha 1 chain)
- MMP14 (matrix metallopeptidase 14)
- SERPINF2 (serpin family F member 2)
- PLAUR (plasminogen activator, urokinase receptor)
- REN (renin)
- CXCL8 (C-X-C motif chemokine ligand 8)
- BDNF (brain derived neurotrophic factor)
- VWF (von Willebrand factor)
- F2R (coagulation factor II thrombin receptor)
- ITGAX (integrin subunit alpha X)
- TFPI2 (tissue factor pathway inhibitor 2)
- SERPINB2 (serpin family B member 2)
- SNCA (synuclein alpha)
- TGFBR3 (transforming growth factor beta receptor 3)
- IGF2R (insulin like growth factor 2 receptor)
- SCNN1G (sodium channel epithelial 1 subunit gamma)
- FAP (fibroblast activation protein alpha)
- S100A10 (S100 calcium binding protein A10)
- GAL (galanin and GMAP prepropeptide)
- TMSB4X (thymosin beta 4 X-linked)
- MMP9 (matrix metallopeptidase 9)
- CCL2 (C-C motif chemokine ligand 2)
- TRPV5 (transient receptor potential cation channel subfamily V member 5)
- ITGA9 (integrin subunit alpha 9)
- ITGB1 (integrin subunit beta 1)
- F2 (coagulation factor II, thrombin)
- PGF (placental growth factor)
- HP (haptoglobin)
- HSP90AA1 (heat shock protein 90 alpha family class A member 1)
- ANG (angiogenin)
- SPP1 (secreted phosphoprotein 1)
- CCL20 (C-C motif chemokine ligand 20)
- PLAU (plasminogen activator, urokinase)
- ELANE (elastase, neutrophil expressed)
- PLAT (plasminogen activator, tissue type)
- CDCP1 (CUB domain containing protein 1)
- SERPINI1 (serpin family I member 1)
- ENO1 (enolase 1)
- ANXA2 (annexin A2)
- CCN2 (cellular communication network factor 2)
- SERPINA1 (serpin family A member 1)
- PRNP (prion protein (Kanno blood group))

Gene list: plasmin
